GO term: chorismate metabolic process
Species: Candida albicans SC5314
Database: Gene Ontology annotations
Description: The chemical reactions and pathways involving chorismate, the anion of (3R-trans)-3-((1-carboxyethenyl)oxy)-4-hydroxy-1,5-cyclohexadiene-1-carboxylic acid.
Identifier: GO:0046417
Synonyms: chorismate metabolism
Parent terms: is a dicarboxylic acid metabolic process
Child terms with annotated genes: chorismate biosynthetic process (2)
Aspect: biological process
Evidence codes: IEA electronic annotation

Genes annotated directly (1):
- ARO7 (chorismate mutase): acts upstream of or within, IEA

Further genes annotated to more specific terms (2):
- ARO1 (Aro1p)
- ARO2 (bifunctional chorismate synthase/riboflavin reductase)
